GO term: oviduct development
Species: Rattus norvegicus
Database: Gene Ontology annotations
Description: The reproductive developmental process whose specific outcome is the progression of an oviduct over time, from its formation to the mature structure. An oviduct is a tube through which an ova passes from the ovary to the uterus, or from the ovary to the outside of the organism.
Identifier: GO:0060066
Parent terms: is a tube development; is a reproductive structure development; is a animal gross anatomical part developmental process
Child terms with annotated genes: oviduct epithelium development (5)
Aspect: biological process
Evidence codes: IEA electronic annotation; ISO sequence orthology; ISS sequence or structural similarity

Genes annotated directly (3):
- Ctnnb1 (catenin beta 1): acts upstream of or within, ISO
- Lhx1 (LIM homeobox 1): involved in, ISS; IEA; ISO
- Wnt7a (Wnt family member 7A): involved in, IEA; ISO

Further genes annotated to more specific terms (4):
- C3 (complement C3)
- Cdh1 (cadherin 1)
- Csmd1 (CUB and Sushi multiple domains 1)
- Errfi1 (ERBB receptor feedback inhibitor 1)
